# fragmented Meckel's cartilage

Organism: Mus musculus
Source: Mouse Genome Informatics, Mammalian Phenotype annotations of single-gene genotypes

the Meckel's carilage is broken into separate pieces

Genes whose perturbation gives this phenotype (4):
- Crim1 (cysteine rich transmembrane BMP regulator 1): Crim1<em1(IMPC)Wtsi>/Crim1<em1(IMPC)Wtsi>
- Morc2a (microrchidia 2A): Morc2a<em1(IMPC)Wtsi>/Morc2a<em1(IMPC)Wtsi>
- Psph (phosphoserine phosphatase): Psph<tm1a(EUCOMM)Hmgu>/Psph<tm1a(EUCOMM)Hmgu>
- Sh3pxd2a (SH3 and PX domains 2A): Sh3pxd2a<tm1b(EUCOMM)Wtsi>/Sh3pxd2a<tm1b(EUCOMM)Wtsi>

Identifier: MP:0013932
Parent terms: is a abnormal Meckel's cartilage morphology
